Organism: Mus musculus
Source: miEAA, NPInter mature

microRNAs (8):
mmu-miR-1894-3p, mmu-miR-214-3p, mmu-miR-299a-3p, mmu-miR-322-3p, mmu-miR-497a-5p, mmu-miR-541-5p, mmu-miR-669g, mmu-miR-761

microRNA set: Baz2a
